Organism: Homo sapiens
Source: Harmonizome dataset Pathway Commons Protein-Protein Interactions
Set type: interacting protein
Association: protein-protein associations from low-throughput or high-throughput protein-protein interaction data
Measurement: association by data aggregation

Genes (13):
TP53 ENOX1 ERG28 RBM48 COPS6 RIF1 BMPR2 SULT2B1 LRIF1 SETDB1 EEF1A1 IGSF21 UNC119

Gene set: SULT1E1
sulfotransferase family 1E, estrogen-preferring, member 1. Sulfotransferase enzymes catalyze the sulfate conjugation of many hormones, neurotransmitters, drugs, and xenobiotic compounds. These cytosolic enzymes are different in their tissue distributions and substrate specificities. The gene structure (number and length of exons) is similar among family members. This gene encodes a protein that transfers a sulfo moiety to and from estrone, which may control levels of estrogen receptors. [provided by RefSeq, Jul 2008] (NCBI Entrez Gene Database, 6783)
Link: http://www.ncbi.nlm.nih.gov/gene/6783
